# Ganglioside GQ1c (d18:1/26:1(17Z))

Organism: Homo sapiens
Source: Harmonizome dataset HMDB Metabolites of Enzymes
Set type: metabolite
Association: protein-metabolite associations by manual literature curation
Measurement: association by literature curation

Genes (39):
- CPTP (ceramide-1-phosphate transfer protein)
- PIGG (phosphatidylinositol glycan anchor biosynthesis class G (EMM blood group))
- PIGU (phosphatidylinositol glycan anchor biosynthesis class U)
- PIGZ (phosphatidylinositol glycan anchor biosynthesis class Z (Gwada blood group))
- CD1B (CD1b molecule)
- PIGS (phosphatidylinositol glycan anchor biosynthesis class S)
- PIGH (phosphatidylinositol glycan anchor biosynthesis class H)
- CD1D (CD1d molecule)
- PIGP (phosphatidylinositol glycan anchor biosynthesis class P)
- PIGM (phosphatidylinositol glycan anchor biosynthesis class M)
- GLTPD2 (glycolipid transfer protein domain containing 2)
- PIGA (phosphatidylinositol glycan anchor biosynthesis class A)
- B3GALT5 (beta-1,3-galactosyltransferase 5)
- PIGT (phosphatidylinositol glycan anchor biosynthesis class T)
- PIGV (phosphatidylinositol glycan anchor biosynthesis class V)
- PIGB (phosphatidylinositol glycan anchor biosynthesis class B)
- PIGN (phosphatidylinositol glycan anchor biosynthesis class N)
- PIGY (phosphatidylinositol glycan anchor biosynthesis class Y)
- PIGW (phosphatidylinositol glycan anchor biosynthesis class W)
- NPC2 (NPC intracellular cholesterol transporter 2)
- B3GNT5 (UDP-GlcNAc:betaGal beta-1,3-N-acetylglucosaminyltransferase 5)
- PIGK (phosphatidylinositol glycan anchor biosynthesis class K)
- CD1C (CD1c molecule)
- GPAA1 (glycosylphosphatidylinositol anchor attachment 1)
- CD1A (CD1a molecule)
- LBP (lipopolysaccharide binding protein)
- PIGF (phosphatidylinositol glycan anchor biosynthesis class F)
- PIGX (phosphatidylinositol glycan anchor biosynthesis class X)
- PLEKHA8 (pleckstrin homology domain containing A8)
- PLEKHA8P1 (pleckstrin homology domain containing A8 pseudogene 1)
- PIGO (phosphatidylinositol glycan anchor biosynthesis class O)
- GM2A (ganglioside GM2 activator)
- GBA2 (glucosylceramidase beta 2)
- GLTP (glycolipid transfer protein)
- GBGT1 (globoside alpha-1,3-N-acetylgalactosaminyltransferase 1 (FORS blood group))
- PIGL (phosphatidylinositol glycan anchor biosynthesis class L)
- CD1E (CD1e molecule)
- PIGC (phosphatidylinositol glycan anchor biosynthesis class C)
- PIGQ (phosphatidylinositol glycan anchor biosynthesis class Q)

Link: http://www.hmdb.ca/metabolites/HMDB11961
